Organism: Homo sapiens
Source: miEAA, miRPathDB GO Molecular function mature

microRNAs (4):
hsa-let-7a-2-3p, hsa-let-7g-3p, hsa-miR-374c-3p, hsa-miR-544b

microRNA set: RAGE receptor binding
